Organism: Homo sapiens
Source: Harmonizome dataset DISEASES Text-mining Gene-Disease Association Evidence Scores
Set type: disease
Association: gene-disease associations from automated text-mining of biomedical literature
Measurement: association by text-mining

Genes (9):
CXCL14 CISH PDLIM7 SCN10A PDPN IFNA2 APP TP53 KLK3

Gene set: penile neoplasm
